Gene set: abnormal protein glycosylation
Species: Homo sapiens
Database: Harmonizome dataset HPO Gene-Disease Associations
Description: An anomaly of a protein glycosylation process, i.e., of a protein modification process that results in the addition of a carbohydrate or carbohydrate derivative unit to a protein amino acid, e.g. the addition of glycan chains to proteins. (Human Phenotype Ontology, HP_0012346)
Link: http://compbio.charite.de/hpoweb/showterm?id=HP:0012346
Set type: phenotype
Association: gene-phenotype associations by mapping disease genes to disease phenotypes
Measurement: association by data aggregation

Genes (20):
DPAGT1, PGM1, COG1, ALG11, ALG1, MPI, ALG6, DPM3, COG5, DDOST, ALG3, RFT1, ATP6V0A2, DOLK, DPM1, COG6, PMM2, ALG13, SRD5A3, MGAT2
